# GOBP_RESPONSE_TO_CHEMOKINE

Organism: Mus musculus
Source: MSigDB 2026.2.Mm, GO biological process

response to chemokine

Members (107):
- Ackr1 (atypical chemokine receptor 1)
- Ackr2 (atypical chemokine receptor 2)
- Ackr3 (atypical chemokine receptor 3)
- Ackr4 (atypical chemokine receptor 4)
- Arrb2 (arrestin, beta 2)
- Ccl1 (C-C motif chemokine ligand 1)
- Ccl11 (C-C motif chemokine ligand 11)
- Ccl12 (C-C motif chemokine ligand 12)
- Ccl19 (C-C motif chemokine ligand 19)
- Ccl2 (C-C motif chemokine ligand 2)
- Ccl21a (C-C motif chemokine ligand 21 (serine))
- Ccl21b (C-C motif chemokine ligand 21B (leucine))
- Ccl22 (C-C motif chemokine ligand 22)
- Ccl24 (C-C motif chemokine ligand 24)
- Ccl25 (C-C motif chemokine ligand 25)
- Ccl26 (C-C motif chemokine ligand 26)
- Ccl3 (C-C motif chemokine ligand 3)
- Ccl4 (C-C motif chemokine ligand 4)
- Ccl5 (C-C motif chemokine ligand 5)
- Ccl6 (C-C motif chemokine ligand 6)
- Ccl7 (C-C motif chemokine ligand 7)
- Ccl8 (C-C motif chemokine ligand 8)
- Ccl9 (C-C motif chemokine ligand 9)
- Ccr1 (C-C motif chemokine receptor 1)
- Ccr10 (C-C motif chemokine receptor 10)
- Ccr1l1 (C-C motif chemokine receptor 1 like 1)
- Ccr2 (C-C motif chemokine receptor 2)
- Ccr3 (C-C motif chemokine receptor 3)
- Ccr4 (C-C motif chemokine receptor 4)
- Ccr5 (C-C motif chemokine receptor 5)
- Ccr6 (C-C motif chemokine receptor 6)
- Ccr7 (C-C motif chemokine receptor 7)
- Ccr8 (C-C motif chemokine receptor 8)
- Ccr9 (C-C motif chemokine receptor 9)
- Ccrl2 (C-C motif chemokine receptor-like 2)
- Cib1 (calcium and integrin binding 1)
- Cx3cl1 (C-X3-C motif chemokine ligand 1)
- Cx3cr1 (C-X3-C motif chemokine receptor 1)
- Cxcl10 (C-X-C motif chemokine ligand 10)
- Cxcl12 (C-X-C motif chemokine ligand 12)
- Cxcl13 (C-X-C motif chemokine ligand 13)
- Cxcl17 (C-X-C motif chemokine ligand 17)
- Cxcl5 (C-X-C motif chemokine ligand 5)
- Cxcl9 (C-X-C motif chemokine ligand 9)
- Cxcr1 (C-X-C motif chemokine receptor 1)
- Cxcr2 (C-X-C motif chemokine receptor 2)
- Cxcr3 (C-X-C motif chemokine receptor 3)
- Cxcr4 (C-X-C motif chemokine receptor 4)
- Cxcr5 (C-X-C motif chemokine receptor 5)
- Cxcr6 (C-X-C motif chemokine receptor 6)
- Dock8 (dedicator of cytokinesis 8)
- Dusp1 (dual specificity phosphatase 1)
- Edn1 (endothelin 1)
- Entrep1 (endosomal transmembrane epsin interactor 1)
- Foxc1 (forkhead box C1)
- Gnai1 (G protein subunit alpha i1)
- Gpr182
- Gpr25 (G protein-coupled receptor 25)
- Gpr35 (G protein-coupled receptor 35)
- Gpr75 (G protein-coupled receptor 75)
- Grk2 (G protein-coupled receptor kinase 2)
- Hif1a (hypoxia inducible factor 1, alpha subunit)
- Itch (itchy, E3 ubiquitin protein ligase)
- Jak2 (Janus kinase 2)
- Lox (lysyl oxidase)
- Lrch1 (leucine-rich repeats and calponin homology (CH) domain containing 1)
- Lyn (Lyn proto-oncogene, Src family tyrosine kinase)
- Mas1 (MAS1 proto-oncogene, G protein-coupled receptor)
- Mpl (Mpl proto-oncogene, thrombopoietin receptor)
- Mrgpra2a (MAS-related GPR, member A2A)
- Mrgpra3 (MAS-related GPR, member A3)
- Mrgpra4 (MAS-related GPR, member A4)
- Mrgpra9 (MAS-related GPR, member A9)
- Mrgprb1 (MAS-related GPR, member B1)
- Mrgprb2 (MAS-related GPR, member B2)
- Mrgprb3 (MAS-related GPR, member B3)
- Mrgprb4 (MAS-related GPR, member B4)
- Mrgprb5 (MAS-related GPR, member B5)
- Mrgprb8 (MAS-related GPR, member B8)
- Mrgprx1 (MAS-related GPR, member X1)
- Mrgprx2 (MAS-related GPR, member X2)
- Muc19 (mucin 19)
- Oxsr1 (oxidative-stress responsive 1)
- Padi2 (peptidyl arginine deiminase, type II)
- Ptk2b (PTK2 protein tyrosine kinase 2 beta)
- Rbm15 (RNA binding motif protein 15)
- Reg1 (regenerating islet-derived 1)
- Rhoa (ras homolog family member A)
- Ripor1 (RHO family interacting cell polarization regulator 1)
- Ripor2 (RHO family interacting cell polarization regulator 2)
- Rnf113a1 (ring finger protein 113A1)
- Rnf113a2 (ring finger protein 113A2)
- Robo1 (roundabout guidance receptor 1)
- Sh2b3 (SH2B adaptor protein 3)
- Slc12a2 (solute carrier family 12, member 2)
- Slit2 (slit guidance ligand 2)
- Slit3 (slit guidance ligand 3)
- Stat5a (signal transducer and activator of transcription 5A)
- Stk39 (serine/threonine kinase 39)
- Tff2 (trefoil factor 2 (spasmolytic protein 1))
- Thpo (thrombopoietin)
- Trem2 (triggering receptor expressed on myeloid cells 2)
- Wbp1l (WW domain binding protein 1 like)
- Wnk1 (WNK lysine deficient protein kinase 1)
- Xcl1 (chemokine (C motif) ligand 1)
- Xcr1 (chemokine (C motif) receptor 1)
- Zc3h12a (zinc finger CCCH type containing 12A)

Exact source: GO:1990868
